# cornea

Organism: Homo sapiens
Source: Harmonizome dataset TISSUES Curated Tissue Protein Expression Evidence Scores
Set type: tissue
Association: protein-tissue associations by integrating evidence from manual literature curation
Measurement: association by literature curation

The transparent part of the coat of the eyeball that covers the iris and pupil and admits light to the interior. (BRENDA Tissue and Enzyme Source Ontology, BTO_0000286)

Genes (14):
- KRT12 (keratin 12)
- ANGPTL7 (angiopoietin like 7)
- KCNE1 (potassium voltage-gated channel subfamily E regulatory subunit 1)
- LUM (lumican)
- BCAR1 (BCAR1 scaffold protein, Cas family member)
- COL12A1 (collagen type XII alpha 1 chain)
- SH3BP4 (SH3 domain binding protein 4)
- CTSV (cathepsin V)
- FGFR2 (fibroblast growth factor receptor 2)
- CLCA2 (chloride channel accessory 2)
- UPK1B (uroplakin 1B)
- MGARP (mitochondria localized glutamic acid rich protein)
- SLC4A4 (solute carrier family 4 member 4)
- DAPL1 (death associated protein like 1)
